Organism: Homo sapiens
Source: Enrichr library Orphanet Augmented 2021
Set type: genes associated with a disease
Resource: http://www.orphadata.org/

Genes (109):
- A1CF (APOBEC1 complementation factor)
- AADAC (arylacetamide deacetylase)
- ABCG5 (ATP binding cassette subfamily G member 5)
- ABCG8 (ATP binding cassette subfamily G member 8)
- AFM (afamin)
- AGXT (alanine--glyoxylate aminotransferase)
- AGXT2 (alanine--glyoxylate aminotransferase 2)
- AHSG (alpha 2-HS glycoprotein)
- AKR1C4 (aldo-keto reductase family 1 member C4)
- ALB (albumin)
- AMBP (alpha-1-microglobulin/bikunin precursor)
- ANGPTL3 (angiopoietin like 3)
- ANGPTL8 (angiopoietin like 8)
- APCS (amyloid P component, serum)
- APOA1 (apolipoprotein A1)
- APOA2 (apolipoprotein A2)
- APOA5 (apolipoprotein A5)
- APOB (apolipoprotein B)
- APOC3 (apolipoprotein C3)
- APOH (apolipoprotein H)
- BAAT (bile acid-CoA:amino acid N-acyltransferase)
- C3P1 (complement 3 precursor pseudogene)
- C4BPA (complement component 4 binding protein alpha)
- C8A (complement C8 alpha chain)
- C8B (complement C8 beta chain)
- C8G (complement C8 gamma chain)
- C9 (complement C9)
- CCND2P1 (cyclin D2 pseudogene 1)
- CFHR2 (complement factor H related 2)
- CFHR5 (complement factor H related 5)
- CPB2 (carboxypeptidase B2)
- CPN1 (carboxypeptidase N subunit 1)
- CRP (C-reactive protein)
- CYP3A7 (cytochrome P450 family 3 subfamily A member 7)
- CYP8B1 (cytochrome P450 family 8 subfamily B member 1)
- F11 (coagulation factor XI)
- F12 (coagulation factor XII)
- F13B (coagulation factor XIII B chain)
- F2 (coagulation factor II, thrombin)
- F5 (coagulation factor V)
- F9 (coagulation factor IX)
- FABP1 (fatty acid binding protein 1)
- FETUB (fetuin B)
- FGA (fibrinogen alpha chain)
- FGB (fibrinogen beta chain)
- FGG (fibrinogen gamma chain)
- FGL1 (fibrinogen like 1)
- GC (GC vitamin D binding protein)
- GCKR (glucokinase regulator)
- HABP2 (hyaluronan binding protein 2)
- HAO1 (hydroxyacid oxidase 1)
- HAO2 (hydroxyacid oxidase 2)
- HPD (4-hydroxyphenylpyruvate dioxygenase)
- HPX (hemopexin)
- IGFBP1 (insulin like growth factor binding protein 1)
- ITIH1 (inter-alpha-trypsin inhibitor heavy chain 1)
- ITIH2 (inter-alpha-trypsin inhibitor heavy chain 2)
- ITIH3 (inter-alpha-trypsin inhibitor heavy chain 3)
- KNG1 (kininogen 1)
- LBP (lipopolysaccharide binding protein)
- MAT1A (methionine adenosyltransferase 1A)
- MBL2 (mannose binding lectin 2)
- MTHFR (methylenetetrahydrofolate reductase)
- MTND4P20 (MT-ND4 pseudogene 20)
- NR0B2 (nuclear receptor subfamily 0 group B member 2)
- NR1H4 (nuclear receptor subfamily 1 group H member 4)
- OIT3 (oncoprotein induced transcript 3)
- OR10J6P (olfactory receptor family 10 subfamily J member 6 pseudogene)
- OTC (ornithine transcarbamylase)
- PAH (phenylalanine hydroxylase)
- PLA2G12B (phospholipase A2 group XIIB)
- PLAT (plasminogen activator, tissue type)
- PON1 (paraoxonase 1)
- PROC (protein C, inactivator of coagulation factors Va and VIIIa)
- PROCR (protein C receptor)
- PRODH2 (proline dehydrogenase 2)
- PROS1 (protein S)
- PROZ (protein Z, vitamin K dependent plasma glycoprotein)
- RBP4 (retinol binding protein 4)
- SAA4 (serum amyloid A4, constitutive)
- SERPINA10 (serpin family A member 10)
- SERPINA11 (serpin family A member 11)
- SERPINA4 (serpin family A member 4)
- SERPINA6 (serpin family A member 6)
- SERPINA7 (serpin family A member 7)
- SERPINC1 (serpin family C member 1)
- SERPIND1 (serpin family D member 1)
- SERPINF2 (serpin family F member 2)
- SLC17A1 (solute carrier family 17 member 1)
- SLC17A2 (solute carrier family 17 member 2)
- SLC22A7 (solute carrier family 22 member 7)
- SLC25A47 (solute carrier family 25 member 47)
- SLC2A2 (solute carrier family 2 member 2)
- SLC39A5 (solute carrier family 39 member 5)
- SLCO1B1 (solute carrier organic anion transporter family member 1B1)
- SMLR1 (small leucine rich protein 1)
- TM4SF4 (transmembrane 4 L six family member 4)
- TM4SF5 (transmembrane 4 L six family member 5)
- TMEM82 (transmembrane protein 82)
- TTR (transthyretin)
- UGT1A4 (UDP glucuronosyltransferase family 1 member A4)
- UGT1A9 (UDP glucuronosyltransferase family 1 member A9)
- UGT2A3 (UDP glucuronosyltransferase family 2 member A3)
- UGT2B10 (UDP glucuronosyltransferase family 2 member B10)
- UGT2B27P (UDP glucuronosyltransferase family 2 member B27, pseudogene)
- UGT2B4 (UDP glucuronosyltransferase family 2 member B4)
- UGT2B7 (UDP glucuronosyltransferase family 2 member B7)
- UROC1 (urocanate hydratase 1)
- VTN (vitronectin)

Gene set: NON RARE IN EUROPE: Non rare thrombophilia ORPHA:64738
